Organism: Homo sapiens
Source: Harmonizome dataset HMDB Metabolites of Enzymes
Set type: metabolite
Association: protein-metabolite associations by manual literature curation
Measurement: association by literature curation

Genes (34):
- APOA1 (apolipoprotein A1)
- APOA4 (apolipoprotein A4)
- APOA5 (apolipoprotein A5)
- APOB (apolipoprotein B)
- APOC3 (apolipoprotein C3)
- APOE (apolipoprotein E)
- CD36 (CD36 molecule (CD36 blood group))
- CEL (carboxyl ester lipase)
- CES1 (carboxylesterase 1)
- CETP (cholesteryl ester transfer protein)
- CPT1A (carnitine palmitoyltransferase 1A)
- CPT1B (carnitine palmitoyltransferase 1B)
- CPT2 (carnitine palmitoyltransferase 2)
- DGAT1 (diacylglycerol O-acyltransferase 1)
- DGAT2 (diacylglycerol O-acyltransferase 2)
- LIPA (lipase A, lysosomal acid type)
- LIPC (lipase C, hepatic type)
- LIPE (lipase E, hormone sensitive type)
- LIPF (lipase F, gastric type)
- LIPG (lipase G, endothelial type)
- LPL (lipoprotein lipase)
- MGLL (monoglyceride lipase)
- MOGAT1 (monoacylglycerol O-acyltransferase 1)
- MOGAT2 (monoacylglycerol O-acyltransferase 2)
- MOGAT3 (monoacylglycerol O-acyltransferase 3)
- MTTP (microsomal triglyceride transfer protein)
- P4HB (prolyl 4-hydroxylase subunit beta)
- PLB1 (phospholipase B1)
- PNLIP (pancreatic lipase)
- PNLIPRP1 (pancreatic lipase related protein 1)
- PNLIPRP2 (pancreatic lipase related protein 2 (gene/pseudogene))
- PNPLA3 (patatin like domain 3, 1-acylglycerol-3-phosphate O-acyltransferase)
- PNPLA4 (patatin like domain 4, phospholipase and triacylglycerol lipase)
- SLC27A1 (solute carrier family 27 member 1)

Gene list: TG(20:3n6/22:0/20:4(8Z,11Z,14Z,17Z))
Link: http://www.hmdb.ca/metabolites/HMDB53720
